Cell type: Dividing cardiomyocyte, Undefined
Species: Homo sapiens
Database: CellMarker 2.0
Cell Ontology: CL:0000746
Papers: Modeling Human TBX5 Haploinsufficiency Predicts Regulatory Networks for Congenital Heart Disease. Developmental cell 2020 (PMID 33321106)
Tissue: Undefined
Condition: normal

Marker genes (2):
- TNNT2 (troponin T2, cardiac type): experiment (PMID 33321106)
- CENPF (centromere protein F): experiment (PMID 33321106)
